# primordium

Organism: Homo sapiens
Source: Harmonizome dataset TISSUES Curated Tissue Protein Expression Evidence Scores
Set type: tissue
Association: protein-tissue associations by integrating evidence from manual literature curation
Measurement: association by literature curation

The rudiment or commencement of a part or organ. (BRENDA Tissue and Enzyme Source Ontology, BTO_0001886)

Genes (9):
- HAND2 (heart and neural crest derivatives expressed 2)
- KLHL31 (kelch like family member 31)
- LBH (LBH regulator of Wnt signaling pathway)
- MED29 (mediator complex subunit 29)
- TRIM45 (tripartite motif containing 45)
- ZNF322 (zinc finger protein 322)
- ZNF382 (zinc finger protein 382)
- ZNF383 (zinc finger protein 383)
- ZNF480 (zinc finger protein 480)
